Organism: Homo sapiens
Source: Gene Ontology annotations
Aspect: biological process
Evidence codes: IDA direct assay

Genes annotated directly (1):
- CDADC1 (cytidine and dCMP deaminase domain containing 1): involved in, IDA PMID:40324085; IDA PMID:40504152

GO term: dUTP biosynthetic process
The chemical reactions and pathways resulting in the formation of dUTP, deoxyuridine (5'-)triphosphate.
Identifier: GO:0006229
Synonyms: dUTP anabolism; dUTP biosynthesis; dUTP formation; dUTP synthesis
Parent terms: is a deoxyribonucleoside triphosphate biosynthetic process; is a pyrimidine deoxyribonucleoside triphosphate biosynthetic process; is a pyrimidine deoxyribonucleotide biosynthetic process; is a dUTP metabolic process
